# hemi-methylated DNA-binding

Organism: Rattus norvegicus
Source: Gene Ontology annotations
Aspect: molecular function
Evidence codes: ISO sequence orthology; ISS sequence or structural similarity

Binding to double-stranded hemi-methylated DNA at replication foci (one strand methylated, while the other strand is unmethylated). Methylation of cytosine or adenine in DNA is an important mechanism for establishing stable heritable epigenetic marks.

Genes annotated directly (4):
- Cdca7 (cell division cycle associated 7): enables, ISO
- Egr1 (early growth response 1): enables, ISO
- Uhrf1 (ubiquitin-like with PHD and ring finger domains 1): enables, ISS; ISO
- Wt1 (WT1 transcription factor): enables, ISS; ISO

Identifier: GO:0044729
Synonyms: double-stranded hemi-methylated DNA binding
Parent terms: is a double-stranded DNA binding
